Organism: Homo sapiens
Source: miEAA, miRPathDB GO Molecular function mature

microRNAs (1):
hsa-miR-765

microRNA set: Pyrin domain binding
